Organism: Aspergillus nidulans FGSC A4
Source: Gene Ontology annotations
Aspect: cellular component
Evidence codes: IBA biological aspect of ancestor; IEA electronic annotation

Genes annotated directly (1):
- ANIA_04617 (exosome non-catalytic core subunit RRP40): part of, IBA

Genes annotated directly: part of, IBA; IEA (9):
ANIA_02153, ANIA_03657, ANIA_03812, ANIA_05001, ANIA_06111, ANIA_06244, ANIA_07665, ANIA_10406, ANIA_11250

GO term: nuclear exosome (RNase complex)
A ribonuclease complex that has 3-prime to 5-prime processive and distributive hydrolytic exoribonuclease activity and endoribonuclease activity, producing 5-prime-phosphomonoesters. Participates in a multitude of cellular RNA processing and degradation events preventing nuclear export and/or translation of aberrant RNAs. Restricted to processing linear and circular single-stranded RNAs (ssRNA) only. RNAs with complex secondary structures may have to be unwound or pre-processed by co-factors prior to entering the complex, esp if the 3-prime end is structured.
Identifier: GO:0000176
Synonyms: eukaryotic exosome multienzyme ribonuclease complex; nuclear exosome (ribonuclease complex); nuclear exosome multienzyme ribonuclease complex
Parent terms: is a exosome (RNase complex); is a nuclear protein-containing complex; part of nuclear lumen
